# GRHL2

Organism: Homo sapiens
Source: Enrichr library Enrichr Submissions TF-Gene Coocurrence
Set type: genes that most often occur with a transcription factor in gene lists submitted by users
Resource: http://amp.pharm.mssm.edu/Enrichr

Genes (299):
SCNN1A, KRT8, GALNT3, EFNA1, SORL1, MAPK13, CGNL1, EPHA1, SHROOM3, RHPN2, MLPH, TBX3, S100A14, SFN, BAIAP2L1, LAMC2, ESRP1, FGFBP1, CADPS2, NFIB, TINAGL1, ITGA6, PDPK1, DHRS3, RASEF,
FOS, CXCL12, EGLN3, HES1, AP1M2, NCALD, SDC4, DDR1, CCN2, CDH3, KCNMA1, BHLHE40, PXDN, ETS2, EPHA4, MYO6, TMC4, GRHL1, NEBL, CLDN7, TXNIP, SERPINB8, CDCP1, AURKB, FAM110C,
ELF3, ZFHX3, IGFBP3, NR2F2, ESRP2, CDKN1A, CA2, SLC38A1, MACC1, LGALS12, EGR1, TMPRSS2, MYH14, GATA3, COL12A1, ANK3, NR5A2, TFAP2A, NEDD4L, SPINT1, IRF6, BCL11A, GRHL3, SLC7A5, CDC50B,
TOX3, PROM1, NDRG1, F11R, SOX9, LPAR1, MYC, HHAT, SGK1, NIBAN1, IER3, CLDN4, F2RL1, TJP2, NFIA, ADGRG1, CGN, MECOM, STC2, MPZL2, CRIM1, PRNP, MET, LAMA5, SEMA3C,
OVOL2, CYP1B1, CD9, NUAK1, LOXL2, UTRN, MAP7, JUN, ST14, FZD9, ID3, LIMCH1, SOX4, NCOA3, GPRC5A, WWC1, GJA1, KRT7, PCDHB16, LRATD2, HOOK1, LRIG1, FOXQ1, KLF6, TSPAN1,
TGFA, TGIF1, NRIP1, FOXP1, FLNB, TRPS1, SMAD3, EPN3, GATA6, TGFBI, VAV3, RBM47, CDH1, POLR1G, ID1, RIPK4, PODXL, MSX2, EMP1, IGF1R, DUSP1, DUSP5, MYB, ITGB6, ARID5B,
KRT80, ID2, FGFR3, BMP4, FGFR1, TPD52, ARHGEF16, TFCP2L1, THRB, KRT18, GDF15, AGR2, SLC2A1, SGK3, PMAIP1, FOXA1, TRIM2, PMEPA1, CELSR1, ITGB4, BSPRY, DLC1, PKP2, ZFP36L1, AHNAK,
TRIB1, SFRP1, KLF4, PERP, EFNB2, MYO5C, BCL11B, PHLDA1, DDR2, ATP1B1, LAMB3, DSC2, SHANK2, ERBB3, CTBP2, PRSS8, JUP, MEIS1, DUSP4, CASZ1, CD24, CORO2A, CSTB, LMO7, CHEK2,
IGFBP2, PBX1, OCLN, CCND1, JARID2, FGFR2, FOSL2, RUNX1, CCN1, WFDC2, KCNK1, MAFB, TJP3, HOOK2, EPAS1, ABLIM1, SOX2, VSIG2, RNF43, EFNA5, EPHA2, RND3, TC2N, CBLC, TACSTD2,
GREB1, ZBTB16, DSP, SPINT2, TPM1, CHD6, LIPH, BNC2, NAV2, PCDH1, RAB25, MYO5B, ANO1, FXYD3, THBS1, IGFBP5, ATP2C2, SULF2, EZR, CLDN3, LYPD6B, GRB7, JAG1, MAL2, DUSP6,
EPCAM, GSE1, TFAP2C, ANXA3, KRT19, SDC1, EHF, FAT1, MYOF, COBL, PPL, BMP7, ASS1, PATJ, TMEM125, PRDM1, MARVELD3, IRS1, EFNA2, LSR, FERMT1, PTP4A3, MRTFA, EGFR, ESR1,
PTPRF, PTPRK, CXADR, DDIT4, KIAA1217, TNS3, SACK1B, SEMA6A, DSG2, CRABP2, WNT7B, OVOL1, KLF5, LAD1, DPP4, LGALS3, ATP8B1, PROM2, PKP3, MLF2, EMP2, ALDH1A3, PRG2, PRR15L
